Transcription factor: PRDM9 (PR/SET domain 9)
Species: Homo sapiens
Database: ChEA3 tissue library, innate immunity
Content: genes co-expressed with the factor in samples of this tissue

Co-expressed genes (300):
DUX4L46, RP11-775L16.1, RP11-70K10.2, AC016694.2, ZNF705B, RP11-106D4.3, OR52M1, SLC25A15P3, RP11-526K21.2, OR5D14, OR2X1P, OR1S1, DUX4L16, MTCO2P3, OR4K17, EVX1, RP11-322D14.1, CTD-3233P19.7, CTD-2195M18.2, RP11-760D2.12, NDUFA5P3, RP5-892G5.2, RP11-263C24.3, RPS27P22, POM121L6P,
AC009945.4, HMGN2P30, HLA-Z, AC010086.1, CYMP, NACAP7, RP11-562A8.1, IGHV3-11, CLK3P2, TRAV18, ZNF29P, GTF2IP6, AC141272.1, NDUFB4P8, RPL31P52, RP11-49K24.5, HPR, KRTAP5-4, RP11-777F6.3, KRT8P3, C6orf58, TMEM256P2, TAS2R43, RP11-430H12.2, HOXA4,
RP11-361M10.3, TAS1R3, CIMIP2C, FMR1NB, DMBT1, ZDHHC20P4, HMGB1P45, RNF138P1, POM121L14P, CIAPIN1P, AC019181.3, GTF2IP2, RP11-883G10.1, RP11-403I13.10, RP11-157F20.1, AC006946.12, AC008746.5, CAPN13, RP11-280O24.3, IGLV1-47, TM4SF18, POU5F1P4, ALOX12P2, FDPSP6, RP11-723O4.3,
RP11-792A8.3, CTA-351J1.1, RPSAP43, RHOQP1, RP11-173E2.1, RP11-344P13.3, ATP8A2P3, DQX1, RP11-532F6.2, AC068134.10, SERPINA2, C20orf204, CHRNG, OFD1P17, FRMD8P1, OCLM, PKHD1, FDPSP3, AC093838.4, ATP2C2, KRT72, COQ10A, RPL35AP21, RP11-23J18.1, LRRC14B,
ATG9B, SMARCE1P5, RP11-486M3.3, FOXS1, PPIAP20, WDR87, CPNE5, RP11-544A12.5, ANKRD34A, LA16C-17H1.3, ASLP1, NFE2L3P1, RP11-364L4.1, SETP3, RP11-134K13.2, CTD-2062A1.2, RIMBP2, PLSCR2, HMGB3P20, CT476828.21, CT476828.5, IGKV3-15, FAM185BP, RPL24P7, PDC,
ZNF689, CRACR2B, FCRL2, HM190170.1, ZNF571, TNFRSF13B, EFCAB8, TMC1, C10orf71, TMEM14EP, ZKSCAN3, RP4-809F4.1, IGHV4-31, POM121L7P, ZNF586, C19orf44, DDX53, KCNJ10, RPL3P8, IGHJ3, ZNF658B, GLI1, IGHV3-23, RPS15AP10, CLRN1,
RPL7AP8, RPL21P7, RPSAP5, RP11-156P1.2, RP11-234N17.1, ZNF461, SLC7A6OS, IGHV3-48, RP4-612C19.2, DYDC2, CHST14, CUZD1, KCTD11, PCDHA10, OXSM, UBTFL8, ZIK1, UBA52P8, RP11-5P18.1, WDR89, LONP2, RP11-435P24.2, USPL1, SFMBT1, IGHJ5,
RP11-678L1.1, CCNYL2, AC139085.2, CD19, RBM22P4, DMBT1L1, RP1-140J1.4, LGALS14, LRRC56, GRAPL, TMEM25, HMGN1P10, RP11-546B8.5, CC2D2B, RP11-564A8.4, CTC-457E21.5, GPHRB, PIF1, RP11-130L8.3, SLC36A3, SPACDR, ZNF860, MTM1, KRT73, IGLJ3,
IGHV1OR15-1, RP11-294C11.4, AC012513.4, ASS1P1, FARP2, RAET1K, PTPRCAP, PAX4, UBE3D, PGAM1P5, RP11-64C12.3, SPIN3, TUBGCP6, ZNF669, YARS2, PNPLA5, CDK4P1, NUDT16L2P, RP11-99A14.1, CNEP1R1, RP11-20O24.1, GRM4, RP11-10L12.2, GOLGA8IP, CCDC74BP1,
PPT2, KRT18P59, GPR135, NAALADL1, PPEF1, CDHR2, ACSM6, XAGE5, RP11-763B22.3, RNF113A, RP11-244E17.1, SNTG1, ZNF296, MYL10, NT5DC3, PTCD2, PMS2P9, MYOT, AC016582.2, ZUP1, AC009245.3, ANKRD20A11P, NUP62CL, PCGF6, RP11-124L9.1,
MMP20, CDC40, NR1I3, AC090958.1, DUX4L19, A1CF, AC144530.1, ACTG1P16, ANKRD20A2P, FAM238A, EVPL, NLRC5, PPIAP29, ASXL1, RP1-278E11.3, KCNT1, GPX6, ZNF304, GUSBP2, RP11-1415C14.3, RP11-290L7.5, CLUL1, ZBTB26, CHEK2, RPS26P31,
RESF1, RP11-109L13.1, HNF4G, MPV17L2, SPATA31C1, RP4-777O23.3, RPL13AP3, MITD1, ROCK1P1, TMCO2, NPAS1, CFAP70, PRX, ZDHHC22, ISOC1, ASIC4, DYDC1, C10orf53, RP11-460E7.8, MYCT1, HTR2A, RP11-293I14.2, PHTF1, ZNF3, CKLF-CMTM1
